Organism: Xenopus tropicalis
Source: Alliance of Genome Resources disease annotations
Evidence codes: IEA electronic annotation

Associated genes (2):
- calm1 (calmodulin 1 (phosphorylase kinase, delta)): implicated via orthology, IEA based on CALM3 (Hsa)
- calm2 (calmodulin 2 (phosphorylase kinase, delta)): implicated via orthology, IEA based on CALM3 (Hsa)

Disease: long QT syndrome 16
A long QT syndrome characterized by perinatal onset of markedly prolonged corrected QT (QTc) interval, 2:1 atrioventricular (AV) block, and bradycardia or ventricular tachycardia (torsades de pointes) that has material basis in heterozygous mutation in the CALM3 gene on chromosome 19q13.32. Syncope, cardiac arrest, and sudden death are common.
Identifier: DOID:0070533
Synonyms: CALM3-RELATED CONDITION; LQT16
Parent terms: is a autosomal dominant disease; is a catecholaminergic polymorphic ventricular tachycardia; is a long QT syndrome
